Set: aneurysm
Species: Homo sapiens
Database: Enrichr library OMIM Disease
Set type: genes associated with a disease
Resource: http://www.omim.org/downloads

Genes (18):
AAA3 AAT1 AAT2 ACTA2 ANIB1 ANIB10 ANIB2 ANIB3 ANIB4 ANIB5 ANIB6 ANIB7 ANIB8 ANIB9 COL3A1 COL4A1 FBN1 MYH11
